Gene signatures from one study
Organism: Homo sapiens
Source: MSigDB 2026.2.Hs, chemical and genetic perturbations
Publication: Chandran UR et al., PMID 17430594
Datasets: GSE6919

BACKGROUND: Prostate cancer is characterized by heterogeneity in the clinical course that often does not correlate with morphologic features of the tumor. Metastasis reflects the most adverse outcome of prostate cancer, and to date there are no reliable morphologic features or serum biomarkers that can reliably predict which patients are at higher risk of developing metastatic disease. Understanding the differences in the biology of metastatic and organ confined primary tumors is essential for developing new prognostic markers and therapeutic targets. METHODS: Using Affymetrix oligonucleotide arrays, we analyzed gene expression profiles of 24 androgen-ablation resistant metastatic samples obtained from 4 patients and a previously published dataset of 64 primary prostate tumor samples. Differential gene expression was analyzed after removing potentially uninformative stromal genes, addressing the differences in cellular content between primary and metastatic tumors. RESULTS: The metastatic samples are highly heterogenous in expression; however, differential expression analysis shows that 415 genes are upregulated and 364 genes are downregulated at least 2 fold in every patient with metastasis. The expression profile of metastatic samples reveals changes in expression of a unique set of genes representing both the androgen ablation related pathways and other metastasis related gene networks such as cell adhesion, bone remodelling and cell cycle. The differentially expressed genes include metabolic enzymes, transcription factors such as Forkhead Box M1 (FoxM1) and cell adhesion molecules such as Osteopontin (SPP1). CONCLUSION: We hypothesize that these genes have a role in the biology of metastatic disease and that they represent potential therapeutic targets for prostate cancer.

CHANDRAN_METASTASIS_DN
Genes down-regulated in metastatic tumors from the whole panel of patients with prostate cancer. Source: Table 2S: Downregulated genes.
316 genes: ACYP2, ADIRF, AHI1, AHNAK2, ALDH7A1, ALKBH3, ALOX15B, AMD1, AMDHD2, ANKH, ANO7, ANTXR2, ANXA11, APCDD1, ARHGAP27, ARHGEF10, ARL5A, ARMCX1, ASAP3, ASB2, ATF3, AXIN2, AZGP1, B2M, B3GALNT2, BBOF1, BCAS1, BMP4, BMP7, BMPR1A, BOC, BTG2, C11orf52, CAB39L, CACHD1, CACNA2D1, CAPS, CAV2, CCN2, CCN3, CD38, CDH10, CDNF, CFL2, CHRM3, CIMAP3, CIRBP, CLCN7, CNOT6L, CNST, CNTN3, COL13A1, COL8A2, CRISPLD2, CTSO, CUEDC1, CWH43, CYBRD1, DACT3, DBNDD2, DDR2, DEF6, DNAJC10, DNALI1, DPH3, DPP4, DUSP1, DUSP2, DYNC1I2, ECHDC1, ECRG4, EFEMP2, EFS, EGR2, EGR3, EIF3A, EIF3J, ENSG00000293268, EPB41L5, EPC2, EPHA3, EPHB6, ERBB2, EVA1C, EYA4, FAM107A, FAM135A, FAM3B, FBXO2, FBXO22, FGF13, FGFR2, FGL2, FHOD3, FMOD, FOS, FOSB, FUCA1, GABBR1, GDI2, GHDC, GLI3, GLIS2, GOLM1, GPX7, GSTA4, GSTM5, GSTO2, GSTT2, HECW2-AS1, HEXA, HPS1, HSD17B14, HSPB8, IDNK, IER2, IGFBP2, ILDR1, INTS11, IQGAP2, IRAG1, ISL1, ITGA4, ITGB8, ITIH5, JAM3, KAT5, KCNN4, KIAA1191, KLF3, KLF4, KLF6, KLK10, KLK11, KLK3, KRT15, KRT5, LFNG, LHPP, LIMS2, LINC00339, LINC00662, LPAR1, LRMDA, LSAMP, MAGED2, MAN2B2, MAP3K20, MCC, MCTP2, ME3, MED11, MEGF6, MICA, MIR100HG, MISP, MLLT10, MN1, MOXD1, MRGPRF, MRPL45, MTPAP, MVB12B, MVK, MX1, MXRA5, MYG1, MYLK, NAGLU, NBL1, NDFIP2, NDNF, NECAB3, NEFH, NEXN, NFIA, NINJ2, NR2C2AP, NR4A1, NSMCE4A, NT5DC1, OGN, P2RY1, PAK1, PAMR1, PARM1, PCDH18, PCDH7, PCOLCE2, PDE4B, PDE5A, PDGFC, PDPR, PDZRN4, PER3, PGM5, PI15, PIGT, PKP1, PMEPA1, PNRC2, PODN, POMT1, PPM1L, PPP1R12B, PPP1R14A, PPP3CB, PRICKLE2, PRPF40A, PRRX1, PSD2, PSD3, PSPC1, PTGS2, PTN, PTPRN2, PWWP2B, PYCARD, QTMAN, RAB23, RAB27B, RAB34, RAB40B, RAB4A, RAMP2, RARRES1, RASL12, RASSF4, RBFOX3, RBM24, RGCC, RILPL2, RLN1, RNF10, RNF150, RNF180, ROBO2, ROGDI, RORB, RPS27L, RRAD, RRAS, RWDD2B, SCD5, SCN7A, SELENOM, SEMA3C, SERPINB5, SERTM2, SFRP1, SFT2D3, SLC15A2, SLC20A2, SLC22A17, SLC30A4, SLMAP, SMAD3, SMAGP, SMIM1, SMOC2, SMPDL3B, SMTN, SORBS2, SOX2, SPATC1L, SPOCK3, SRRD, SSPN, STARD13, STAT2, SUPT4H1, SWT1, SYNGR4, SYNPO2, SYS1, SYTL1, TBC1D9B, TEN1, THBS4, THSD4, TIGD2, TM9SF1, TMEM106B, TMEM129, TMEM150C, TMEM98, TMSB15A, TNIP1, TNS1, TOP6BL, TRAPPC1, TRIM29, TRMT6, TSHZ3, TSPAN15, TSPAN2, TUBB6, TWIST2, TXNDC11, UPK3A, VMA12, VMP1, VPS36, VSIG2, WFDC1, WFDC2, WNT5B, XAB2, ZBTB4, ZCCHC3, ZFP36, ZMYND11, ZNF483, ZNF532, ZNF641, ZNF747

CHANDRAN_METASTASIS_TOP50_DN
Top 50 genes down-regulated in metastatic vs primary prostate cancer tumors. Source: Table 2.
42 genes: CRYL1, TM9SF3, CIRBP, SYTL1, KCTD3, POMT1, SELENOM, CRYBG1, G3BP1, NT5DC1, FOS, NR4A1, MAGED2, MRC2, ZDHHC4, TOMM20, WAS, ARL5A, MALAT1, MSRB2, INTS11, CHMP4B, IER2, AGGF1, ANXA11, RPS27L, ETHE1, ABI2, C12orf57, APCDD1, AHI1, RAB34, ROGDI, SFRP1, BOC, STAT6, NOP53, PBXIP1, EFHD2, TRAPPC1, PHB2, WNT5B

CHANDRAN_METASTASIS_TOP50_UP
Top 50 genes up-regulated in metastatic vs primary prostate cancer tumors. Source: Table 2.
38 genes: AK4, AR, BASP1, BIRC6, CBX4, CELF1, DDX17, DENND11, EIF1AX, ENTR1, G3BP1, GIT1, GNL3L, GRB2, GRINA, H2AZ2, HSP90AA1, HSPD1, IBTK, IRF2BP2, JPT1, KMT2E, KMT5B, LARP1, METTL2B, MSI2, NOL8, NUCKS1, NUFIP2, PABPC1, PCBP2, RALA, SOD1, TUBA1B, UGT2B15, YY1, ZNF587, ZNF605

CHANDRAN_METASTASIS_UP
Genes up-regulated in metastatic tumors from the whole panel of patients with prostate cancer. Source: Table 2S: Upregulated.
222 genes: CNTLN, FUS, MPO, ATXN2, CYKILR, ZNF621, UBFD1, THBS2, AK4, HS6ST1, NTM, NGF, NOL8, PAICS, GRAMD4, PDP1, PCBP2, MAP4K4, TIPRL, TGFBRAP1, ZFYVE16, NFATC1, ATG4D, VEGFA, E2F3, TM2D1, HERC2P3, CEP63, FAR2P2, EIF1AX, LINC00205, GPATCH2L, CPEB4, PGP, TMSB10, TRIO, LSMEM1, ARHGAP1, SECISBP2, DYNC1H1, KIDINS220, ZFP36L1, PABPC1, SNURF, BIRC6, CRB2, ZNF281, COX19, GRB2, CELF1, SPP1, CSNK1G2, TERF1, MALAT1, AIG1, FNBP4, CBX5, SFPQ, ADAM10, EIF5, LSP1P5, PCDHGB9P, PDK1, ESR2, TAOK1, TMCC1, TARS1, HBA1, ENSG00000278932, HSPE1, RAB12, UGT2B15, KCNQ1OT1, NUB1, NCAPH2, PDLIM5, BASP1, FOXM1, FSCN1, NECAP2, HSPA1A, SLC7A5, LYN, JPT1, GUSBP14, SLC16A1, DDIT4, ZMYND8, CAMSAP1, LINC01823, ACSM3, MAPK14, FOLH1, HES6, BTNL9, DCAF7, KISS1, EPB41, H3C10, DUSP8, UBE2D3, WDFY1, PRAP1, HBE1, ZNF587, SHPRH, FAM30A, ORC6, KMT2C, TPX2, DDX17, EML4, ADAP1, NUPR1, IFFO1, MTERF1, RNF149, RALA, NPIPB3, LINC00581, KLHL28, AP2B1, MAGOHB, LONRF2, NORAD, RAB6B, HBB, NKTR, AGO4, DNAJC3, EP400, AR, FBXO45, WNK1, PRB4, SEL1L, HBD, ZNF148, TBC1D24, S100A8, RBBP5, ZNF395, ADAM17, BCL2, GABPB1-AS1, SACK1F, UBE2O, GSK3B, LRRC58, PITPNB, PRLR, VCAN, KBTBD2, NSD1, KMT5B, CLDN5, PAAF1, SPIN1, TAF1D, SMG1, SPG11, RBBP6, PRRC1, MTDHP3, HCG18, ITPR1, GPR158, NFATC2IP, INTS8, MSI2, HMBOX1, G3BP1, PLXNA1, LINC01560, RPL37, ADD1, KCNJ15, TRIM3, ZBTB7A, ABHD5, YEATS2, ZNF605, NEAT1, PRKAB2, AGO2, CDK18, LRRC37A, GNL3L, RNF216P1, FGFR1OP2, HOXC6, PPP2R5C, CDKN2D, IBTK, CDK2, DAZAP1, CBX4, POLR2A, CHORDC1, HSPA6, DONSON, DLEU2, KMT2E, TALAM1, RIPK2, TYRO3, P4HA1, LRCH3, KANSL1, DENND11, MTF2, RBM39, BPTF, BOD1L1, ENTR1, MIR9-2HG, UBE2Z, SLC35B3, LARP1, FN1, MORF4L2, OSBP2
